Organism: Rattus norvegicus
Source: Alliance of Genome Resources disease annotations
Evidence codes: IAGP association of genotype and phenotype; IDA direct assay; IEA electronic annotation; IEP expression pattern; IMP mutant phenotype

Associated genes (191):
- Il1rn: marker via orthology, IEA based on IL1RN (Hsa)
- Crp (C-reactive protein): marker via orthology, IEA based on CRP (Hsa)
- Dock8: implicated, IAGP PMID:16075370; IAGP PMID:11596676; IAGP PMID:26363782; 1 more
- Adrb1: marker, IEP PMID:21491159
- Lgals3: marker, IEP PMID:16600178
- Apoa1: marker via orthology, IEA based on APOA1 (Hsa)
- Runx2: marker, IEP PMID:31096652
- Gpx3: marker via orthology, IEA based on GPX3 (Hsa)
- Btc: implicated via orthology, IEA based on BTC (Hsa)
- Sod2: implicated via orthology, IEA based on SOD2 (Hsa)
- Hp: marker, IEP PMID:20975081 | implicated, IDA PMID:20853098
- Srebf2 (sterol regulatory element binding transcription factor 2): implicated via orthology, IEA based on SREBF2 (Hsa)
- Casp12: marker, IEP PMID:15855338
- E2f1: implicated via orthology, IEA based on E2f1 (Mmu)
- RT1-Hb-ps1: implicated via orthology, IEA based on HLA-DPB1 (Hsa)
- Casp9: marker via orthology, IEA based on CASP9 (Hsa)
- Tnfrsf11b: marker, IEP PMID:31096652
- Cxcl12: implicated via orthology, IEA based on CXCL12 (Hsa)
- Ghr: marker via orthology, IEA based on GHR (Hsa)
- Apob: marker via orthology, IEA based on APOB (Hsa)
- Egfr: marker, IEP PMID:2833110
- Sele: marker via orthology, IEA based on SELE (Hsa)
- Vcam1: marker via orthology, IEA based on VCAM1 (Hsa)
- Il1r1: implicated via orthology, IEA based on IL1R1 (Hsa), Il1r1 (Mmu)
- Wfs1: implicated via orthology, IEA based on WFS1 (Hsa)
- Tnfsf10: marker via orthology, IEA based on TNFSF10 (Hsa)
- Lta: implicated via orthology, IEA based on LTA (Hsa) | marker via orthology, IEA based on LTA (Hsa)
- Pdx1 (pancreatic and duodenal homeobox 1): implicated via orthology, IEA based on Pdx1 (Mmu)
- Il6 (interleukin 6): marker via orthology, IEA based on IL6 (Hsa) | implicated via orthology, IEA based on IL6 (Hsa)
- Bche: implicated via orthology, IEA based on BCHE (Hsa)
- Ccr2: implicated via orthology, IEA based on CCR2 (Hsa)
- Zpbp2: marker via orthology, IEA based on ZPBP2 (Hsa)
- Retn: marker via orthology, IEA based on RETN (Hsa)
- Ccr5: marker, IEP PMID:15240727 | marker via orthology, IEA based on CCR5 (Hsa)
- Cxcl10: marker via orthology, IEA based on CXCL10 (Hsa) | implicated, IMP PMID:16339582
- Gal: marker, IEP PMID:16487586 | marker via orthology, IEA based on GAL (Hsa)
- Il2ra (interleukin 2 receptor subunit alpha): implicated via orthology, IEA based on IL2RA (Hsa)
- Slc18a2: marker via orthology, IEA based on SLC18A2 (Hsa) | implicated, IDA PMID:16710474
- Reg1a: implicated via orthology, IEA based on REG1A (Hsa)
- Cd14: marker via orthology, IEA based on CD14 (Hsa)
- Eif2ak3: implicated via orthology, IEA based on EIF2AK3 (Hsa)
- Ccl12 (C-C motif chemokine ligand 12): marker via orthology, IEA based on CCL2 (Hsa)
- Timp2: marker via orthology, IEA based on TIMP2 (Hsa)
- Cdk4: implicated via orthology, IEA based on Cdk4 (Mmu)
- Ppbp: marker via orthology, IEA based on PPBP (Hsa)
- Ciita: implicated via orthology, IEA based on Ciita (Mmu)
- Ccl11: marker, IEP PMID:23049540
- Tlr4: marker via orthology, IEA based on TLR4 (Hsa)
- Hdac1l: marker via orthology, IEA based on HDAC1 (Hsa)
- 1700009N14Rikl: implicated via orthology, IEA based on RAN (Hsa)
- Ifngr2: implicated via orthology, IEA based on Ifngr2 (Mmu)
- Gad2: implicated via orthology, IEA based on GAD2 (Hsa), Gad2 (Mmu); IEA based on GAD2 (Hsa)
- Ager: marker via orthology, IEA based on AGER (Hsa)
- Tlr3: implicated via orthology, IEA based on TLR3 (Hsa)
- Ins2: implicated via orthology, IEA based on INS (Hsa); IEA based on INS (Hsa), Ins2 (Mmu)
- Ins1: implicated via orthology, IEA based on INS (Hsa); IEA based on INS (Hsa), Ins1 (Mmu)
- Prf1: implicated via orthology, IEA based on Prf1 (Mmu)
- Apoe: marker via orthology, IEA based on APOE (Hsa)
- Gstm2: implicated via orthology, IEA based on GSTM1 (Hsa)
- Iapp: marker via orthology, IEA based on IAPP (Hsa)
- Serpinf1: marker via orthology, IEA based on SERPINF1 (Hsa)
- Nos2: implicated via orthology, IEA based on Nos2 (Mmu)
- Cyp2e1: marker via orthology, IEA based on CYP2E1 (Hsa)
- Gstm1: implicated via orthology, IEA based on GSTM1 (Hsa)
- Xylt1: implicated via orthology, IEA based on XYLT1 (Hsa)
- B2m: implicated via orthology, IEA based on B2M (Hsa), B2m (Mmu)
- Il10: marker via orthology, IEA based on IL10 (Hsa)
- Casp3: implicated via orthology, IEA based on Casp3 (Mmu) | marker, IEP PMID:15855338
- Tap1: implicated via orthology, IEA based on TAP1 (Hsa)
- Lipc: marker via orthology, IEA based on LIPC (Hsa)
- Ptprn: implicated, IDA PMID:7568143 | implicated via orthology, IEA based on PTPRN (Hsa)
- Plat: marker via orthology, IEA based on PLAT (Hsa)
- Mt2: implicated via orthology, IEA based on MT2A (Hsa)
- Adipoq: marker via orthology, IEA based on ADIPOQ (Hsa)
- Ptprn2: implicated via orthology, IEA based on PTPRN2 (Hsa), Ptprn2 (Mmu)
- Il4: implicated via orthology, IEA based on Il4 (Mmu)
- Faslg (Fas ligand): implicated via orthology, IEA based on Fasl (Mmu) | marker via orthology, IEA based on FASLG (Hsa) | implicated, IDA PMID:17324464
- Il15: marker via orthology, IEA based on IL15 (Hsa)
- Aldh2: implicated via orthology, IEA based on ALDH2 (Hsa)
- Cp: marker via orthology, IEA based on CP (Hsa)
- RT1-Db2: implicated via orthology, IEA based on HLA-DRB1 (Hsa)
- Cd28: implicated via orthology, IEA based on CD28 (Hsa) | marker via orthology, IEA based on CD28 (Hsa)
- Mthfr: implicated via orthology, IEA based on MTHFR (Hsa)
- Ccl5: implicated via orthology, IEA based on CCL5 (Hsa)
- Cyp2r1: implicated via orthology, IEA based on CYP2R1 (Hsa)
- RT1-Db1: implicated via orthology, IEA based on HLA-DRB1 (Hsa)
- Cd4: implicated via orthology, IEA based on Cd4 (Mmu)
- Hdac2: marker via orthology, IEA based on HDAC2 (Hsa)
- Mir146a: implicated via orthology, IEA based on MIR146A (Hsa)
- Il1b: marker via orthology, IEA based on IL1B (Hsa)
- Isl1: implicated via orthology, IEA based on ISL1 (Hsa)
- Irak3: implicated via orthology, IEA based on Irak3 (Mmu)
- Il2: implicated via orthology, IEA based on IL2 (Hsa)
- Tap2: implicated via orthology, IEA based on TAP2 (Hsa)
- Hsd11b2: marker via orthology, IEA based on HSD11B2 (Hsa)
- Hdac1: marker via orthology, IEA based on HDAC1 (Hsa)
- Foxp3: implicated via orthology, IEA based on FOXP3 (Hsa)
- Pax4: implicated via orthology, IEA based on PAX4 (Hsa)
- Tbp: implicated via orthology, IEA based on TBP (Hsa)
- Slc11a1: implicated via orthology, IEA based on SLC11A1 (Hsa)
- Aif1: implicated via orthology, IEA based on AIF1 (Hsa) | implicated, IDA PMID:9391121
- Tnfsf4: implicated via orthology, IEA based on Tnfsf4 (Mmu)
- Prrc2a: implicated via orthology, IEA based on PRRC2A (Hsa)
- Mbl2: implicated via orthology, IEA based on MBL2 (Hsa)
- Fuca1: marker via orthology, IEA based on FUCA1 (Hsa)
- Ighe: implicated via orthology, IEA based on Ighm (Mmu)
- Acp1: implicated via orthology, IEA based on ACP1 (Hsa)
- Ache: marker via orthology, IEA based on ACHE (Hsa)
- RT1-Bb (RT1 class II, locus Bb): implicated via orthology, IEA based on HLA-DQB1 (Hsa)
- Pon1: marker via orthology, IEA based on PON1 (Hsa)
- Ncam1: marker via orthology, IEA based on NCAM1 (Hsa)
- RT1-Ba (RT1 class II, locus Ba): implicated via orthology, IEA based on HLA-DQA1 (Hsa)
- Gh1: implicated via orthology, IEA based on GH1 (Hsa) | implicated, IDA PMID:2888037
- Gimap5: implicated, IAGP PMID:12031988; IAGP PMID:12097339
- Apom: implicated via orthology, IEA based on APOM (Hsa)
- Timp1: marker via orthology, IEA based on TIMP1 (Hsa)
- Ran: implicated via orthology, IEA based on RAN (Hsa)
- Vav1: marker, IEP PMID:10433093
- Apoc3: implicated via orthology, IEA based on APOC3 (Hsa) | marker via orthology, IEA based on APOC3 (Hsa) | implicated, IMP PMID:21670290
- Dusp1: marker, IEP PMID:7485483
- Cd40lg: marker via orthology, IEA based on CD40LG (Hsa) | implicated, IMP PMID:12419284; IMP PMID:16611325
- Cd40: marker via orthology, IEA based on CD40 (Hsa)
- G6pd: marker via orthology, IEA based on G6PD (Hsa)
- Ica1: implicated via orthology, IEA based on ICA1 (Hsa)
- Ctnna2: implicated via orthology, IEA based on Ctnna2 (Mmu)
- Edn1: marker via orthology, IEA based on EDN1 (Hsa)
- Icam1 (intercellular adhesion molecule 1): implicated via orthology, IEA based on ICAM1 (Hsa) | marker via orthology, IEA based on ICAM1 (Hsa)
- Ifng: implicated via orthology, IEA based on Ifng (Mmu) | implicated, IMP PMID:8977415
- Mir126a: marker via orthology, IEA based on MIR126 (Hsa)
- Tgfb1: marker via orthology, IEA based on TGFB1 (Hsa)
- Gc: implicated via orthology, IEA based on GC (Hsa)
- Cel: implicated via orthology, IEA based on CEL (Hsa)
- Thbd: marker via orthology, IEA based on THBD (Hsa)
- Igf1: marker via orthology, IEA based on IGF1 (Hsa) | implicated via orthology, IEA based on IGF1 (Hsa)
- Cd38: implicated via orthology, IEA based on CD38 (Hsa), Cd38 (Mmu); IEA based on CD38 (Hsa)
- Mir155: implicated via orthology, IEA based on MIR155 (Hsa)
- Prss1: marker, IEP PMID:3833185
- Fads2: marker, IEP PMID:15589689
- Pth: implicated via orthology, IEA based on PTH (Hsa)
- Sod1: implicated via orthology, IEA based on SOD1 (Hsa)
- Hbegf: implicated via orthology, IEA based on HBEGF (Hsa)
- RT1-B: implicated via orthology, IEA based on HLA-DQB1 (Hsa)
- Senp1 (SUMO specific peptidase 1): implicated via orthology, IEA based on Senp1 (Mmu)
- Neurod1: implicated via orthology, IEA based on NEUROD1 (Hsa)
- Cd86: implicated via orthology, IEA based on CD86 (Hsa)
- Fas: implicated via orthology, IEA based on Fas (Mmu) | marker via orthology, IEA based on FAS (Hsa)
- Tnf (tumor necrosis factor): implicated via orthology, IEA based on TNF (Hsa)
- Parp1: implicated via orthology, IEA based on Parp1 (Mmu)
- Tf: implicated via orthology, IEA based on TF (Hsa)
- Sh2b3: implicated via orthology, IEA based on SH2B3 (Hsa)
- Ddx39b: implicated via orthology, IEA based on DDX39B (Hsa)
- Ugt1a1: marker, IEP PMID:9841869
- Cyp27b1: implicated via orthology, IEA based on CYP27B1 (Hsa)
- Rspo1: marker, IEP PMID:30649980
- RT1-Ha: implicated via orthology, IEA based on HLA-DPA1 (Hsa)
- Notch4: implicated via orthology, IEA based on NOTCH4 (Hsa)
- Serpina7: marker via orthology, IEA based on SERPINA7 (Hsa)
- Cfb: implicated via orthology, IEA based on CFB (Hsa)
- Ptpn22: implicated via orthology, IEA based on PTPN22 (Hsa) | implicated, IAGP PMID:25505293
- F7: implicated via orthology, IEA based on F7 (Hsa)
- Rasl2-9: implicated via orthology, IEA based on RAN (Hsa)
- Tnfsf11 (TNF superfamily member 11): marker, IEP PMID:31096652
- Clec16a: implicated via orthology, IEA based on CLEC16A (Hsa)
- Igf2r: implicated via orthology, IEA based on IGF2R (Hsa)
- Aoc3: marker via orthology, IEA based on AOC3 (Hsa)
- Vwf: marker, IEP PMID:10729383
- Bank1: implicated via orthology, IEA based on BANK1 (Hsa)
- Il18: marker via orthology, IEA based on IL18 (Hsa)
- Igf2: marker, IEP PMID:11307180
- Il1a: marker via orthology, IEA based on IL1A (Hsa)
- Ace: marker via orthology, IEA based on ACE (Hsa) | implicated via orthology, IEA based on ACE (Hsa)
- Cd80: implicated via orthology, IEA based on CD80 (Hsa)
- Ccl2: marker via orthology, IEA based on CCL2 (Hsa)
- Mbd2: implicated via orthology, IEA based on Mbd2 (Mmu)
- Dnmt3b: marker via orthology, IEA based on DNMT3B (Hsa)
- Yy1: implicated, IAGP PMID:15234341 | marker, IEP PMID:15619288
- Chi3l1: marker via orthology, IEA based on CHI3L1 (Hsa)
- Tlr2: implicated via orthology, IEA based on TLR2 (Hsa), Tlr2 (Mmu) | marker via orthology, IEA based on TLR2 (Hsa)
- Ets1: implicated via orthology, IEA based on ETS1 (Hsa)
- Ctla4: implicated via orthology, IEA based on CTLA4 (Hsa)
- Hdac3: marker via orthology, IEA based on HDAC3 (Hsa)
- Sell: implicated via orthology, IEA based on Sell (Mmu)
- Cblb: implicated via orthology, IEA based on CBLB (Hsa) | implicated, IAGP PMID:12118252; IDA PMID:12118252
- C3: marker via orthology, IEA based on C3 (Hsa)
- Cbl: marker, IEP PMID:17082646
- Igfbp3: marker via orthology, IEA based on IGFBP3 (Hsa) | implicated via orthology, IEA based on IGFBP3 (Hsa)
- Avp: implicated, IAGP (Avp<di>) PMID:13995944; IAGP (Avp<di>) PMID:5692127; IAGP PMID:13995944; 1 more
- Apoa2: marker via orthology, IEA based on APOA2 (Hsa)
- Gstt1: marker, IEP PMID:23111281
- Hnf1a: implicated via orthology, IEA based on HNF1A (Hsa)
- Bglap: marker via orthology, IEA based on BGLAP (Hsa) | marker, IEP PMID:31096652

Further genes annotated to more specific terms (4):
Cisd2, Hk2, LOC120095693, mt-Nd1

Disease: type 1 diabetes mellitus
A diabetes mellitus that is characterized by destruction of pancreatic beta cells resulting in absent or extremely low insulin production.
Identifier: DOID:9744
Synonyms: autoimmune diabetes; brittle diabetes mellitus; CHILDHOOD ONSET DIABETES MELLITUS; diabetes mellitus, type I; IDDM; IDDM1
Parent terms: is a autoimmune disease of endocrine system; is a primary immunodeficiency disease; is a diabetes mellitus
Child terms with annotated genes: latent autoimmune diabetes in adults (1); Wolcott-Rallison syndrome (1); immune dysregulation-polyendocrinopathy-enteropathy-X-linked syndrome (2); type 1 diabetes mellitus 2 (4); type 1 diabetes mellitus 5 (1); type 1 diabetes mellitus 7 (1); type 1 diabetes mellitus 10 (1); type 1 diabetes mellitus 20 (1); type 1 diabetes mellitus 22 (1); Wolfram syndrome (3)
